Organism: Homo sapiens
Source: Enrichr library Jensen TISSUES (part 2 of 5)
Set type: genes or proteins expressed in a tissue or cell type
Resource: http://tissues.jensenlab.org/

Genes, continued:
CTNNBIP1, CTNNBL1, CTNND1, CTNND2, CTNS, CTPS1, CTPS2, CTR9, CTRB2, CTRL, CTSA, CTSB, CTSC, CTSD, CTSE, CTSF, CTSG, CTSH, CTSK, CTSL, CTSS, CTSV, CTSW, CTSZ, CTTN,
CTTNBP2, CTTNBP2NL, CTU2, CTXN2, CUBN, CUEDC1, CUEDC2, CUL1, CUL2, CUL3, CUL4A, CUL4B, CUL5, CUL7, CUL9, CUTA, CUTC, CUX1, CUX2, CWC22, CWC25, CWC27, CWF19L1, CWF19L2, CWH43,
CX3CL1, CX3CR1, CXADR, CXCL1, CXCL11, CXCL12, CXCL13, CXCL16, CXCL2, CXCL3, CXCL8, CXCR1, CXCR2, CXCR3, CXCR4, CXCR5, CXorf38, CXorf58, CXorf65, CXXC1, CXXC5, CYB561, CYB561A3, CYB561D1, CYB561D2,
CYB5A, CYB5B, CYB5D1, CYB5D2, CYB5R1, CYB5R2, CYB5R3, CYB5R4, CYB5R5, CYBA, CYBB, CYBC1, CYBRD1, CYC1, CYCS, CYFIP1, CYFIP2, CYGB, CYLC1, CYLD, CYP17A1, CYP1B1, CYP20A1, CYP24A1, CYP26B1,
CYP2A13, CYP2A7, CYP2B6, CYP2C8, CYP2D6, CYP2R1, CYP2U1, CYP39A1, CYP46A1, CYP4B1, CYP4F11, CYP4F12, CYP4F2, CYP4F22, CYP4F3, CYP4V2, CYP4X1, CYP4Z1, CYP51A1, CYP7B1, CYREN, CYRIA, CYRIB, CYSLTR1, CYSLTR2,
CYSRT1, CYSTM1, CYTH1, CYTH2, CYTH3, CYTH4, CYTIP, CYTL1, CYYR1, CZIB, D2HGDH, D3DNK7, D6REZ9, D6RHG8, DAAM1, DAAM2, DAB1, DAB2, DACH1, DACH2, DACT2, DAD1, DAG1, DAGLB, DALRD3,
DAND5, DAOA, DAP, DAP3, DAPK1, DAPK2, DAPK3, DAPL1, DAPP1, DARS1, DARS2, DAW1, DAZAP1, DAZAP2, DBF4, DBF4B, DBI, DBN1, DBNDD2, DBNL, DBP, DBR1, DBT, DBX1, DCAF1,
DCAF10, DCAF11, DCAF12, DCAF13, DCAF15, DCAF16, DCAF17, DCAF4, DCAF4L1, DCAF5, DCAF6, DCAF7, DCAF8, DCAF8L1, DCAKD, DCBLD1, DCC, DCDC1, DCDC2, DCDC2C, DCHS1, DCHS2, DCK, DCLK3, DCLRE1A,
DCLRE1B, DCLRE1C, DCN, DCP1B, DCP2, DCPH1, DCPS, DCST1, DCSTAMP, DCT, DCTD, DCTN1, DCTN2, DCTN3, DCTN4, DCTN5, DCTN6, DCTPP1, DCUN1D1, DCUN1D2, DCUN1D3, DCUN1D4, DCUN1D5, DCX, DCXR,
DDA1, DDAH1, DDAH2, DDB1, DDB2, DDHD1, DDHD2, DDI1, DDI2, DDIAS, DDIT3, DDIT4, DDO, DDOST, DDRGK1, DDT, DDTL, DDX1, DDX10, DDX17, DDX18, DDX19A, DDX19B, DDX20, DDX21,
DDX23, DDX24, DDX25, DDX27, DDX28, DDX31, DDX39A, DDX3X, DDX3Y, DDX41, DDX42, DDX43, DDX46, DDX47, DDX49, DDX5, DDX50, DDX51, DDX52, DDX53, DDX54, DDX55, DDX56, DDX59, DDX6,
DDX60, DDX60L, DEAF1, DECR1, DECR2, DEDD, DEDD2, DEF6, DEF8, DEFA1B, DEFA3, DEFA4, DEFB1, DEFB107B, DEFB112, DEFB114, DEFB118, DEFB121, DEFB127, DEFB129, DEFB131A, DEFB133, DEGS1, DEK, DELE1,
DEMA1, DENND10, DENND1A, DENND1B, DENND1C, DENND2A, DENND2B, DENND2C, DENND2D, DENND3, DENND4A, DENND4B, DENND4C, DENND5A, DENND5B, DENND6A, DENND6B, DENR, DEPDC1, DEPDC1B, DEPDC4, DEPDC5, DEPDC7, DEPP1, DEPTOR,
DERA, DERL1, DERL2, DERL3, DESI1, DESI2, DET1, DEUP1, DEXI, DFFA, DFFB, DGAT1, DGAT2, DGAT2L6, DGCR2, DGCR6, DGCR6L, DGCR8, DGKA, DGKD, DGKE, DGKH, DGKQ, DGKZ, DGLUCY,
DGUOK, DHAS1, DHCR7, DHDDS, DHFR, DHFR2, DHH, DHODH, DHPS, DHRS1, DHRS11, DHRS12, DHRS13, DHRS3, DHRS4, DHRS4L2, DHRS7, DHRS7B, DHRS7C, DHRS9, DHRSX, DHTKD1, DHX15, DHX16, DHX29,
DHX30, DHX32, DHX33, DHX34, DHX35, DHX36, DHX37, DHX38, DHX40, DHX57, DHX58, DHX8, DHX9, DIABLO, DIAPH1, DIAPH2, DIAPH3, DICER1, DIDO1, DIMT1, DIO2, DIP2A, DIP2B, DIP2C, DIPK1A,
DIPK1B, DIPK2A, DIPK2B, DIRAS2, DIRAS3, DIRC1, DIS3, DIS3L, DIS3L2, DISC1, DISP2, DISP3, DKC1, DKFZP666M039, DKFZP779J2370, DKK1, DKK2, DKK3, DLAT, DLC1, DLD, DLEC1, DLEU1, DLG1, DLG4,
DLG5, DLGAP1, DLGAP2, DLGAP4, DLGAP5, DLL3, DLL4, DLST, DLX3, DLX5, DLX6, DMAC1, DMAC2, DMAC2L, DMAP1, DMBX1, DMC1, DMGDH, DMKN, DMP1, DMPK, DMRT2, DMRTA2, DMRTB1, DMTF1,
DMTN, DMWD, DMXL1, DMXL2, DNA2, DNAAF1, DNAAF10, DNAAF11, DNAAF2, DNAAF5, DNAAF6, DNAAF9, DNAH1, DNAH10, DNAH14, DNAH17, DNAH3, DNAH5, DNAH6, DNAH7, DNAH8, DNAI2, DNAI3, DNAI4, DNAI7,
DNAJA1, DNAJA2, DNAJA3, DNAJA4, DNAJB1, DNAJB11, DNAJB12, DNAJB13, DNAJB14, DNAJB2, DNAJB4, DNAJB5, DNAJB6, DNAJB7, DNAJB9, DNAJC1, DNAJC10, DNAJC11, DNAJC13, DNAJC14, DNAJC15, DNAJC16, DNAJC17, DNAJC18, DNAJC19,
DNAJC2, DNAJC21, DNAJC24, DNAJC25, DNAJC27, DNAJC28, DNAJC3, DNAJC30, DNAJC4, DNAJC5, DNAJC5G, DNAJC6, DNAJC7, DNAJC8, DNAJC9, DNAL1, DNAL4, DNASE1, DNASE1L1, DNASE1L2, DNASE1L3, DNASE2, DNHD1, DNLZ, DNM1,
DNM1L, DNM2, DNMBP, DNMT1, DNMT3A, DNMT3B, DNPEP, DNPH1, DNTT, DNTTIP1, DNTTIP2, DOCK1, DOCK10, DOCK11, DOCK2, DOCK3, DOCK5, DOCK6, DOCK7, DOCK8, DOCK8-AS1, DOCK9, DOHH, DOK1, DOK2,
DOK3, DOK4, DOK6, DOLPP1, DOP1A, DOP1B, DOT1L, DPAGT1, DPCD, DPEP1, DPEP2, DPF2, DPF3, DPH1, DPH2, DPH3, DPH5, DPH6, DPH7, DPM1, DPM2, DPM3, DPP10, DPP7, DPP8,
DPP9, DPPA2, DPPA4, DPPA5, DPY19L1, DPY19L2, DPY19L3, DPY19L4, DPY30, DPYD, DPYSL2, DPYSL4, DQX1, DR1, DRAM1, DRAM2, DRAP1, DRAXIN, DRC1, DRC10, DRC11, DRC12, DRC2, DRC4, DRC5,
DRC7, DRC8, DRC9, DRD1, DRD2, DRG1, DRG2, DRICH1, DROSHA, DSC1, DSC2, DSC3, DSCAML1, DSCC1, DSCR4, DSE, DSEL, DSG2, DSN1, DSPP, DST, DSTN, DSTYK, DTD1, DTD2,
DTHD1, DTL, DTNB, DTNBP1, DTWD1, DTWD2, DTX1, DTX3, DTX3L, DTX4, DTYMK, DUOX2, DUOXA1, DUS1L, DUS2, DUS3L, DUS4L, DUSP1, DUSP10, DUSP11, DUSP12, DUSP13B, DUSP14, DUSP16, DUSP18,
DUSP2, DUSP22, DUSP23, DUSP26, DUSP28, DUSP3, DUSP4, DUSP5, DUSP6, DUSP7, DUSP8, DUT, DUXB, DVL1, DVL2, DVL3, DXO, DYDC1, DYDC2, DYM, DYNC1H1, DYNC1I1, DYNC1I2, DYNC1LI1, DYNC1LI2,
DYNC2H1, DYNC2I1, DYNC2I2, DYNC2LI1, DYNLL1, DYNLL2, DYNLRB1, DYNLRB2, DYNLT1, DYNLT2, DYNLT2B, DYNLT3, DYNLT4, DYNLT5, DYRK1A, DYRK1B, DYRK2, DYRK3, DYRK4, DYSF, DZANK1, DZIP1, DZIP1L, DZIP3, E2F1,
E2F2, E2F3, E2F4, E2F5, E2F6, E2F7, E2F8, E4F1, E7EMW9, E7EN36, E7ENX8, E7EPV4, E7EQL1, E7ER63, E9PJI5, E9PPY9, EAF1, EAF2, EAPP, EARS2, EBAG9, EBF1, EBF2, EBI3, EBNA1BP2,
EBP, EBPL, ECD, ECE1, ECE2, ECH1, ECHDC1, ECHDC2, ECHDC3, ECHS1, ECI1, ECI2, ECM1, ECM2, ECPAS, ECRG4, ECSIT, ECT2, ECT2L, EDA, EDA2R, EDAR, EDARADD, EDC3, EDC4,
EDDM3B, EDEM1, EDEM2, EDEM3, EDF1, EDIL3, EDN1, EDN2, EDN3, EDNRA, EDRF1, EEA1, EED, EEF1A1, EEF1A2, EEF1AKMT1, EEF1AKMT2, EEF1AKMT3, EEF1B2, EEF1D, EEF1E1, EEF2, EEF2K, EEFSEC, EEIG1,
EEIG2, EEPD1, EFCAB10, EFCAB11, EFCAB12, EFCAB13, EFCAB14, EFCAB3, EFCAB5, EFCAB6, EFCAB7, EFCAB8, EFCC1, EFEMP2, EFHC1, EFHD1, EFHD2, EFL1, EFNA1, EFNA2, EFNA4, EFNB1, EFNB2, EFR3A, EFR3B,
EFTUD2, EGF, EGFL7, EGFL8, EGFLAM, EGFR, EGLN1, EGR1, EGR2, EGR3, EGR4, EHBP1, EHBP1L1, EHD1, EHD2, EHD4, EHF, EHHADH, EHMT1, EI24, EID2, EIF1, EIF1AD, EIF1AX, EIF1AY,
EIF1B, EIF2A, EIF2AK1, EIF2AK2, EIF2AK3, EIF2AK4, EIF2B1, EIF2B2, EIF2B3, EIF2B4, EIF2B5, EIF2D, EIF2S1, EIF2S2, EIF2S3, EIF2S3B, EIF3A, EIF3B, EIF3C, EIF3CL, EIF3D, EIF3E, EIF3F, EIF3G, EIF3H,
EIF3I, EIF3J, EIF3K, EIF3L, EIF3M, EIF4A1, EIF4A2, EIF4A3, EIF4B, EIF4E, EIF4E2, EIF4E3, EIF4EBP1, EIF4EBP2, EIF4EBP3, EIF4ENIF1, EIF4G1, EIF4G2, EIF4G3, EIF4H, EIF5, EIF5A, EIF5A2, EIF5B, EIF6,
EIPR1, ELAC1, ELAC2, ELANE, ELAPOR2, ELAVL1, ELAVL3, ELAVL4, ELF1, ELF2, ELF4, ELFN2, ELK1, ELK3, ELK4, ELL, ELL2, ELL3, ELMO1, ELMO2, ELMO3, ELMOD1, ELMOD2, ELMOD3, ELOA,
ELOB, ELOC, ELOF1, ELOVL1, ELOVL2, ELOVL3, ELOVL5, ELOVL6, ELOVL7, ELP1, ELP2, ELP3, ELP4, ELP5, ELP6, ELSPBP1, EMB, EMC1, EMC10, EMC2, EMC3, EMC4, EMC6, EMC7, EMC8,
EMC9, EMCN, EMD, EME1, EME2, EMID1, EMILIN1, EMILIN2, EMILIN3, EML1, EML2, EML3, EML4, EML5, EML6, EMP1, EMP2, EMP3, EMSY, EMX2, EN1, EN2, ENAH, ENC1, ENDOD1,
ENDOG, ENDOV, ENG, ENGASE, ENHO, ENKD1, ENO1, ENO2, ENO3, ENOPH1, ENOSF1, ENOX1, ENOX2, ENPEP, ENPP2, ENPP4, ENPP5, ENSA, ENTHD1, ENTPD1, ENTPD4, ENTPD5, ENTPD6, ENTPD7, ENTPD8,
ENTR1, ENTREP1, ENTREP2, ENTREP3, ENY2, EOGT, EOLA1, EOMES, EP300, EP400, EP400P1, EPAS1, EPB41, EPB41L2, EPB41L3, EPB41L4A, EPB41L4B, EPB41L5, EPB42, EPC1, EPC2, EPCAM, EPCIP, EPDR1, EPG5,
EPGN, EPHA1, EPHA2, EPHA3, EPHA4, EPHA6, EPHA7, EPHA8, EPHB2, EPHB3, EPHB4, EPHB6, EPHX1, EPHX2, EPHX3, EPM2AIP1, EPN1, EPN2, EPN3, EPO, EPOR, EPRS1, EPS15, EPS15L1, EPS8,
EPS8L3, EPSTI1, EPX, ERAL1, ERAP1, ERAP2, ERBB2, ERBB3, ERBB4, ERBIN, ERC1, ERC2, ERCC1, ERCC2, ERCC3, ERCC5, ERCC6L, ERCC6L2, ERCC8, EREG, ERF, ERFE, ERG, ERG28, ERGIC1,
ERGIC2, ERGIC3, ERH, ERI1, ERI2, ERI3, ERICH1, ERICH2, ERICH5, ERICH6B, ERLEC1, ERLIN1, ERLIN2, ERMAP, ERMARD, ERMN, ERMP1, ERN1, ERO1A, ERO1B, ERP27, ERP29, ERP44, ERRFI1, ERV3-1,
ERVFRD-1, ESAM, ESCO1, ESCO2, ESD, ESF1, ESPL1, ESPN, ESPNL, ESR2, ESRP1, ESRP2, ESRRA, ESS2, ESYT1, ESYT2, ETAA1, ETF1, ETFA, ETFB, ETFDH, ETFRF1, ETHE1, ETNK1, ETNK2,
ETNPPL, ETS1, ETS2, ETV3, ETV5, ETV6, ETV7, EVA1A, EVA1B, EVA1C, EVC, EVC2, EVI2A, EVI2B, EVI5, EVI5L, EVL, EVPL, EVX2, EWSR1, EXD1, EXD2, EXD3, EXO1, EXO5,
EXOC1, EXOC2, EXOC3, EXOC3-AS1, EXOC3L1, EXOC3L2, EXOC4, EXOC5, EXOC6, EXOC7, EXOC8, EXOG, EXOSC1, EXOSC10, EXOSC2, EXOSC3, EXOSC4, EXOSC5, EXOSC6, EXOSC7, EXOSC8, EXOSC9, EXT1, EXT2, EXTL1,
EXTL2, EXTL3, EYA2, EYA3, EYA4, EZH1, EZH2, EZR, F11R, F13A1, F2, F2R, F2RL1, F2Z313, F3, F5, F5H2M6, F5H5A5, F5H7K9, F5H898, F7, F8, F8A1, F8A2, F8VRJ9,
F8WER4, FAABTP, FAAH, FAAP100, FAAP20, FAAP24, FABP12, FABP2, FABP3, FABP4, FABP5, FABP6, FABP7, FADD, FADS1, FADS2, FADS3, FAF1, FAF2, FAH, FAHD1, FAHD2A, FAHD2B, FAIM, FAIM2,
FAM107B, FAM110A, FAM110B, FAM110C, FAM110D, FAM111A, FAM111B, FAM114A2, FAM117A, FAM117B, FAM120A, FAM120A2P, FAM120AOS, FAM120B, FAM120C, FAM124B, FAM131A, FAM131B, FAM131C, FAM133A, FAM133B, FAM135A, FAM135B, FAM13A, FAM13B,
FAM13C, FAM149B1, FAM151A, FAM151B, FAM153A, FAM153B, FAM153CP, FAM156A, FAM161A, FAM161B, FAM162A, FAM162B, FAM163A, FAM167A, FAM167A-AS1, FAM168A, FAM168B, FAM169A, FAM169BP, FAM170A, FAM171A1, FAM171A2, FAM171B, FAM174A, FAM174B,
FAM174C, FAM177A1, FAM177B, FAM178B, FAM180A, FAM180B, FAM181A, FAM182B, FAM184A, FAM184B, FAM185A, FAM186A, FAM186B, FAM187B, FAM193A, FAM193B, FAM194C, FAM199X, FAM204A, FAM209A, FAM209B, FAM20B, FAM20C, FAM216A, FAM216B,
FAM217B, FAM219A, FAM219B, FAM21D, FAM220A, FAM221A, FAM221B, FAM222B, FAM227A, FAM228B, FAM229B, FAM234B, FAM241A, FAM24A, FAM24B, FAM25G, FAM27B, FAM27C, FAM30A, FAM32A, FAM3A, FAM3C, FAM3D, FAM43A, FAM43B,
FAM47B, FAM47E, FAM50A, FAM53A, FAM53B, FAM53C, FAM76A, FAM76B, FAM78A, FAM78B, FAM81B, FAM89A, FAM89B, FAM8A1, FAM91A1, FAM9B, FAN1, FANCA, FANCB, FANCC, FANCD2, FANCE, FANCF, FANCG, FANCI,
FANCL, FANCM, FANK1, FAR1, FAR2, FARP2, FARS2, FARSA, FARSB, FAS, FASLG, FASN, FASTK, FASTKD1, FASTKD2, FASTKD3, FASTKD4, FASTKD5, FAT1, FAT3, FAT4, FAU, FAXC, FAXDC2, FBF1,
FBH1, FBL, FBLN1, FBLN5, FBLN7, FBN1, FBN2, FBP1, FBP2, FBRS, FBRSL1, FBXL12, FBXL13, FBXL14, FBXL15, FBXL17, FBXL19, FBXL20, FBXL3, FBXL4, FBXL5, FBXL6, FBXL7, FBXL8, FBXO11,
FBXO16, FBXO21, FBXO22, FBXO25, FBXO28, FBXO3, FBXO30, FBXO31, FBXO32, FBXO33, FBXO34, FBXO38, FBXO4, FBXO41, FBXO42, FBXO43, FBXO44, FBXO45, FBXO46, FBXO5, FBXO6, FBXO7, FBXO8, FBXO9, FBXW10,
FBXW10B, FBXW11, FBXW12, FBXW2, FBXW4, FBXW5, FBXW7, FBXW8, FBXW9, FCAR, FCER1A, FCER1G, FCER2, FCF1, FCGR1A, FCGR1BP, FCGR2A, FCGR2B, FCGR3A, FCGR3B, FCGRT, FCHO1, FCHO2, FCHSD1, FCHSD2,
FCMR, FCN1, FCRL1, FCRL2, FCRL3, FCRL5, FCRL6, FCRLA, FCRLB, FCSK, FDFT1, FDPS, FDX1, FECH, FEM1A, FEM1B, FEM1C, FEN1, FER, FER1L6, FERD3L, FERMT1, FERMT3, FERRY3, FES,
FETUB, FEZ1, FEZ2, FFAR2, FFAR3, FFAR4, FGA, FGB, FGD1, FGD2, FGD3, FGD4, FGD5, FGD6, FGF1, FGF13, FGF18, FGF2, FGF21, FGF3, FGF4, FGF5, FGF7, FGF9, FGFBP2,
FGFR1, FGFR1OP2, FGFR2, FGFR3, FGFR4, FGFRL1, FGG, FGGY, FGL1, FGL2, FGR, FH, FHAD1, FHDC1, FHIP1A, FHIP1B, FHIP2A, FHIP2B, FHIT, FHL1, FHL2, FHL3, FHL5, FHOD1, FHOD3,
FIBCD1, FIBP, FICD, FIG4, FIGN, FIGNL1, FILIP1L, FIP1L1, FIRRM, FIS1, FITM1, FIZ1, FJX1, FKBP10, FKBP11, FKBP14, FKBP15, FKBP1A, FKBP1B, FKBP1C, FKBP2, FKBP3, FKBP4, FKBP5, FKBP7,
FKBP8, FKBP9, FKRP, FKSG49, FLACC1, FLAD1, FLCN, FLG, FLG2, FLI1, FLII, FLNA, FLNB, FLOT1, FLOT2, FLRT1, FLRT3, FLT1, FLT3, FLT3LG, FLVCR1, FLVCR2, FLYWCH1, FLYWCH2, FMC1,
FMN1, FMN2, FMNL1, FMNL2, FMNL3, FMO1, FMO3, FMO4, FMO5, FMOD, FMR1, FN1, FN3K, FN3KRP, FNBP1, FNBP1L, FNBP4, FNDC10, FNDC11, FNDC3A, FNDC3B, FNDC4, FNDC5, FNDC9, FNIP1,
FNIP2, FNTA, FOCAD, FOLR1, FOLR2, FOLR3, FOS, FOSB, FOSL1, FOSL2, FOXA3, FOXD3, FOXD4, FOXD4L1, FOXD4L3, FOXD4L4, FOXD4L5, FOXD4L6, FOXH1, FOXJ1, FOXJ2, FOXJ3, FOXK2, FOXM1, FOXN1,
FOXN2, FOXN3, FOXO1, FOXO3, FOXO4, FOXP1, FOXP2, FOXP4, FOXRED1, FOXRED2, FOXS1, FP15737, FPGS, FPR1, FPR2, FRA10AC1, FRAS1, FRAT1, FRAT2, FREM2, FREM3, FRG1, FRG1BP, FRG2, FRG2B,
FRG2C, FRK, FRMD1, FRMD3, FRMD4A, FRMD4B, FRMD5, FRMD6, FRMD7, FRMD8, FRMPD1, FRMPD2, FRMPD3, FRMPD4, FRRS1, FRS2, FRS3, FRY, FRYL, FRZB, FSAF1, FSCB, FSCN1, FSD1L, FSD2,
FSIP1, FSIP2, FST, FSTL1, FSTL3, FSTL4, FSTL5, FTCD, FTH1, FTL, FTMT, FTO, FTSJ1, FTSJ3, FUBP1, FUBP3, FUCA1, FUCA2, FUNDC1, FUNDC2, FUOM, FURIN, FUS, FUT2, FUT3,
FUT4, FUT7, FUT8, FUZ, FXN, FXR1, FXR2, FXYD2, FXYD3, FXYD5, FXYD6, FXYD7, FYB1, FYB2, FYCO1, FYN, FYRD1, FYTTD1, FZD1, FZD10, FZD2, FZD3, FZD4, FZD5, FZD6,
FZD8, FZR1, G0S2, G2E3, G3BP1, G3BP2, G5E942, G6PC1, G6PC3, G6PD, GAA, GAB1, GAB2, GAB3, GAB4, GABARAP, GABARAPL2, GABARAPL3, GABBR2, GABPA, GABPB1, GABPB2, GABRA2, GABRA4, GABRB1,
GABRE, GABRG3, GABRP, GABRQ, GABRR2, GAD1, GAD2, GADD45A, GADD45B, GADD45G, GADD45GIP1, GADL1, GAK, GAL, GAL3ST1, GAL3ST4, GALC, GALE, GALK1, GALK2, GALM, GALNS, GALNT1, GALNT10, GALNT11,
GALNT12, GALNT13, GALNT14, GALNT15, GALNT16, GALNT18, GALNT2, GALNT3, GALNT5, GALNT6, GALNT7, GALNT8, GALNTL5, GALNTL6, GALP, GALR2, GALT, GAMT, GANAB, GANC, GAPDH, GAPT, GAPVD1, GAR1, GAREM1,
GAREM2, GARIN1B, GARIN2, GARIN3, GARIN4, GARIN5A, GARIN6, GARNL3, GARRE1, GARS1, GART, GAS1, GAS2, GAS2L1, GAS2L2, GAS2L3, GAS6, GAS7, GASK1A, GASK1B, GATA1, GATA2, GATA3, GATA4, GATA6,
GATAD1, GATAD2A, GATAD2B, GATB, GATD1, GATD3, GBA1, GBA2, GBE1, GBF1, GBGT1, GBP1, GBP2, GBP3, GBP4, GBP5, GBP7, GC, GCA, GCAT, GCC1, GCC2, GCDH, GCFC2, GCG,
GCH1, GCHFR, GCK, GCLC, GCLM, GCM1, GCN1, GCNT1, GCNT2, GCNT4, GCNT7, GCOM1, GCSAM, GCSAML, GCSH, GDAP1, GDAP1L1, GDAP2, GDE1, GDF10, GDF11, GDF5, GDF6, GDI1, GDI2,
GDPD1, GDPD2, GDPD3, GDPD5, GEM, GEMIN2, GEMIN4, GEMIN5, GEMIN6, GEMIN7, GEMIN8, GEN1, GET1, GET3, GET4, GFER, GFI1, GFI1B, GFM1, GFM2, GFOD1, GFOD2, GFPT1, GFPT2, GFRA1,
GFRA2, GFRA3, GFRAL, GFUS, GGA1, GGA2, GGA3, GGACT, GGCT, GGCX, GGH, GGNBP2, GGPS1, GGT1, GGT5, GGT6, GGT7, GH2, GHDC, GHITM, GHRL, GID4, GID8, GIGYF1, GIGYF2,
GIMAP2, GIMAP4, GIMAP5, GIMAP6, GIMAP7, GIMAP8, GINM1, GINS1, GINS2, GINS3, GINS4, GIP, GIPC1, GIPC3, GIT1, GIT2, GJA1, GJA4, GJA5, GJA9, GJB1, GJB2, GJB5, GJB6, GJC3,
GJD2, GJD3, GJD4, GK, GK2, GK5, GKAP1, GLA, GLB1, GLB1L, GLCCI1, GLCE, GLDC, GLDN, GLE1, GLG1, GLI2, GLI3, GLIPR1, GLIPR1L2, GLIPR2, GLIS1, GLIS3, GLMN, GLMP,
GLO1, GLOD4, GLOD5, GLP1R, GLP2R, GLRA1, GLRX, GLRX2, GLRX3, GLRX5, GLS, GLS2, GLT1D1, GLT6D1, GLT8D1, GLT8D2, GLTP, GLUD1, GLUD2, GLUL, GLYATL3, GLYCTK, GLYR1, GM2A, GMCL1,
GMDS, GMEB1, GMEB2, GMFB, GMFG, GMIP, GMNC, GMNN, GMPPA, GMPPB, GMPR, GMPR2, GMPS, GNA11, GNA12, GNA13, GNA14, GNA15, GNAI1, GNAI2, GNAI3, GNAL, GNAQ, GNAS, GNAT2,
GNAZ, GNB1, GNB1L, GNB2, GNB4, GNB5, GNE, GNG10, GNG11, GNG2, GNG5, GNG5B, GNG7, GNGT2, GNL1, GNL2, GNL3, GNL3L, GNLY, GNMT, GNPAT, GNPDA1, GNPDA2, GNPNAT1, GNPTAB,
GNPTG, GNRH1, GNRH2, GNS, GOLGA1, GOLGA2, GOLGA3, GOLGA4, GOLGA5, GOLGA6A, GOLGA6B, GOLGA6C, GOLGA6D, GOLGA6L2, GOLGA6L9, GOLGA7, GOLGA7B, GOLGA8A, GOLGA8B, GOLGA8K, GOLGA8N, GOLGA8O, GOLGA8Q, GOLGA8R, GOLGB1,
GOLIM4, GOLM1, GOLM2, GOLPH3, GOLPH3L, GOLT1B, GON4L, GON7, GOPC, GORAB, GORASP1, GORASP2, GOSR1, GOSR2, GOT1, GOT1L1, GOT2, GP1BA, GP1BB, GP6, GP9, GPAA1, GPALPP1, GPAM, GPAT3,
GPAT4, GPATCH1, GPATCH11, GPATCH2, GPATCH2L, GPATCH3, GPATCH4, GPATCH8, GPBP1, GPBP1L1, GPC2, GPC3, GPC5, GPC6, GPCPD1, GPD1, GPD1L, GPD2, GPER1, GPHN, GPHRB, GPI, GPKOW, GPLD1, GPM6A,
GPN1, GPN2, GPN3, GPNMB, GPR101, GPR107, GPR108, GPR132, GPR135, GPR137, GPR137B, GPR137C, GPR139, GPR141, GPR146, GPR15, GPR150, GPR152, GPR153, GPR155, GPR156, GPR157, GPR160, GPR161, GPR17,
GPR173, GPR174, GPR176, GPR18, GPR180, GPR183, GPR19, GPR21, GPR22, GPR27, GPR3, GPR31, GPR34, GPR35, GPR39, GPR4, GPR45, GPR50, GPR62, GPR63, GPR65, GPR78, GPR82, GPR83, GPR84,
GPR88, GPRASP1, GPRASP2, GPRC5A, GPRC5C, GPRIN1, GPRIN2, GPRIN3, GPS1, GPS2, GPSM1, GPSM2, GPT, GPT2, GPX1, GPX3, GPX4, GPX7, GRAMD1A, GRAMD1B, GRAMD2A, GRAMD2B, GRAMD4, GRAP, GRAP2,
GRB10, GRB14, GRB2, GRB7, GREB1, GREB1L, GREM2, GRHL1, GRHL2, GRHPR, GRIA1, GRIA2, GRIA3, GRIK1, GRIK2, GRIK3, GRIK5, GRIN1, GRIN2C, GRIN2D, GRINA, GRIP1, GRIPAP1, GRK2, GRK3,
GRK5, GRK6, GRK7, GRM1, GRM4, GRM5, GRN, GRP, GRPEL1, GRPEL2, GRSF1, GRTP1, GRWD1, GRXCR1, GSAP, GSDMA, GSDMB, GSDMD, GSDME, GSE1, GSK3A, GSK3B, GSKIP, GSN, GSPT1,
GSPT2, GSR, GSS, GSTA1, GSTA2, GSTA3, GSTA4, GSTA5, GSTCD, GSTK1, GSTM1, GSTM2, GSTM3, GSTM4, GSTM5, GSTO1, GSTO2, GSTP1, GSTT1, GSTZ1, GTF2A1, GTF2A2, GTF2B, GTF2E1, GTF2E2,
GTF2F1, GTF2F2, GTF2H1, GTF2H2, GTF2H2C, GTF2H3, GTF2H5, GTF2I, GTF2IRD1, GTF2IRD2, GTF2IRD2B, GTF3A, GTF3C1, GTF3C2, GTF3C3, GTF3C4, GTF3C5, GTF3C6, GTPBP1, GTPBP10, GTPBP2, GTPBP3, GTPBP4, GTPBP6, GTPBP8,
GTSE1, GTSF1, GTSF1L, GUCA1B, GUCA2A, GUCD1, GUCY1A1, GUCY1A2, GUCY1B1, GUCY2F, GUF1, GUK1, GULP1, GUSB, GXYLT1, GYG1, GYG2, GYPA, GYPC, GYPE, GYS1, GZF1, GZMA, GZMB, GZMH,
GZMK, GZMM, H0Y6H1, H0Y6Q5, H1-0, H1-1, H1-10, H1-2, H1-3, H1-4, H1-5, H1-7, H1-8, H2AC1, H2AC12, H2AC14, H2AC17, H2AC19, H2AC20, H2AC21, H2AC25, H2AC6, H2AC7, H2AC8, H2AP,
H2AX, H2AZ1, H2AZ2, H2BC1, H2BC11, H2BC12, H2BC13, H2BC14, H2BC15, H2BC17, H2BC18, H2BC21, H2BC26, H2BC3, H2BC5, H2BC7, H2BC8, H2BC9, H2BW2, H3-3A, H3-3B, H3-4, H3-5, H3BLX2, H3BQZ7,
H3C10, H3C15, H4C13, H4C3, H4C7, H4C9, H6PD, H7BYR5, H7C2C1, H7C4H0, HAAO, HACD1, HACD2, HACD3, HACD4, HACE1, HACL1, HACL2, HADH, HADHA, HADHB, HAGH, HAGHL, HAL, HAMP,
HAND2, HAP1, HAPLN3, HAPSTR1, HARBI1, HARS1, HARS2, HAS1, HASPIN, HAT1, HAUS1, HAUS2, HAUS3, HAUS4, HAUS5, HAUS6, HAUS7, HAUS8, HAVCR2, HAX1, HBA1, HBB, HBD, HBE1, HBEGF,
HBG1, HBG2, HBM, HBP1, HBQ1, HBS1L, HBZ, HCAR2, HCCS, HCFC1, HCFC1R1, HCFC2, HCK, HCLS1, HCN3, HCRT, HCST, HDAC1, HDAC10, HDAC2, HDAC3, HDAC4, HDAC5, HDAC6, HDAC7,
HDAC8, HDAC9, HDC, HDDC2, HDDC3, HDGF, HDGFL1, HDGFL2, HDGFL3, HDHD2, HDHD3, HDHD5, HDIP1, HDLBP, HDX, HEATR1, HEATR3, HEATR4, HEATR5A, HEATR5B, HEATR6, HEATR9, HEBP1, HEBP2, HECA,
HECTD1, HECTD2, HECTD3, HECTD4, HECW1, HECW2, HEG1, HELB, HELLS, HELQ, HELT, HELZ, HELZ2, HEMGN, HEMK1, HEMK2, HENMT1, HEPACAM2, HEPH, HERC1, HERC2, HERC3, HERC4, HERC5, HERC6,
HERPUD1, HERPUD2, HES1, HES2, HES6, HESX1, HEXA, HEXB, HEXD, HEXIM1, HEXIM2, HEY2, HEYL, HFE, HFM1, HGF, HGFAC, HGH1, HGS, HGSNAT, HHAT, HHEX, HHIP, HIBADH, HIBCH,
HIC2, HID1, HIF1A, HIF1AN, HIF3A, HIGD1A, HIGD1B, HIGD2A, HIGD2B, HIKESHI, HILPDA, HINFP, HINT1, HINT2, HINT3, HIP1, HIP1R, HIPK1, HIPK2, HIPK3, HIRIP3, HIVEP1, HIVEP2, HIVEP3, HJURP,
HJV, HK1, HK2, HK3, HKDC1, HLA-C, HLA-DMA, HLA-DMB, HLA-DPB1, HLA-DQA2, HLA-DRA, HLA-DRB1, HLA-DRB5, HLA-E, HLA-F, HLCS, HLTF, HLX, HM13, HMBOX1, HMBS, HMCES, HMG20A, HMG20B, HMGA1,
HMGA2, HMGB1, HMGB2, HMGB3, HMGCL, HMGCLL1, HMGCR, HMGCS1, HMGN1, HMGN2, HMGN3, HMGN4, HMGN5, HMGXB3, HMGXB4, HMMR, HMOX1, HMOX2, HMX1, HMX2, HMX3, HNF4A, HNF4G, HNMT, HNRNPA0,
HNRNPA2B1, HNRNPA3, HNRNPAB, HNRNPC, HNRNPD, HNRNPDL, HNRNPF, HNRNPH1, HNRNPH2, HNRNPH3, HNRNPK, HNRNPL, HNRNPLL, HNRNPM, HNRNPR, HNRNPU, HNRNPUL1, HNRNPUL2, HOATZ, HOGA1, HOMER1, HOMER2, HOMER3, HOMEZ, HOOK1,
HOOK2, HOOK3, HOPX, HORMAD1, HOXA4, HOXA5, HOXA6, HOXA9, HOXB3, HOXB4, HOXB6, HOXB9, HOXC10, HOXC11, HOXC13, HOXC5, HOXC8, HP, HP1BP3, HPCAL1, HPDL, HPF1, HPGD, HPGDS, HPN,
HPRT1, HPS1, HPS3, HPS4, HPS5, HPS6, HPSE, HPSE2, HRAS, HRG, HRH2, HRH4, HRK, HRNR, HROB, HS1BP3, HS2ST1, HS3ST2, HS3ST3B1, HS3ST5, HS6ST1, HS6ST2, HSBP1, HSBP1L1, HSCB,
HSD17B10, HSD17B11, HSD17B12, HSD17B13, HSD17B14, HSD17B4, HSD17B6, HSD17B7, HSD3B1, HSD3B2, HSD3B7, HSDL1, HSDL2, HSDL2-AS1, HSF1, HSF2, HSF4, HSF5, HSFX2, HSH2D, HSP90AA1, HSP90AB1, HSP90B1, HSPA12B, HSPA13,
HSPA14, HSPA1A, HSPA1B, HSPA2, HSPA4, HSPA4L, HSPA5, HSPA6, HSPA8, HSPA9, HSPB1, HSPBAP1, HSPBP1, HSPD1, HSPE1, HSPG2, HSPH1, HTATIP2, HTATSF1, HTN3, HTR1D, HTR1E, HTR1F, HTR2B, HTR2C,
HTR3E, HTR6, HTR7, HTRA1, HTRA2, HTRA3, HTRA4, HTT, HUNK, HUS1, HUWE1, HVCN1, HYAL2, HYAL4, HYCC1, HYCC2, HYDIN, HYI, HYOU1, HYPK, I3L0F6, I3L0H9, I3L2F9, IAH1, IARS1,
IARS2, IBA57, IBA57-DT, IBSP, IBTK, ICA1, ICA1L, ICAM1, ICAM2, ICAM3, ICAM4, ICAM5, ICE1, ICE2, ICMT, ICOS, ICOSLG, ID1, ID2, ID3, ID4, IDE, IDH1, IDH2, IDH3A,
IDH3B, IDH3G, IDI1, IDNK, IDO1, IDS, IDUA, IER2, IER3, IER3IP1, IER5, IFFO1, IFFO2, IFI16, IFI27, IFI27L1, IFI27L2, IFI30, IFI35, IFI44, IFI44L, IFI6, IFIH1, IFIT1, IFIT1B,
IFIT2, IFIT3, IFIT5, IFITM1, IFITM10, IFITM2, IFITM3, IFITM5, IFNAR1, IFNAR2, IFNB1, IFNG, IFNGR1, IFNGR2, IFNK, IFNLR1, IFRD1, IFRD2, IFT122, IFT140, IFT172, IFT20, IFT22, IFT25, IFT27,
IFT38, IFT43, IFT46, IFT52, IFT54, IFT56, IFT57, IFT70A, IFT70B, IFT74, IFT80, IFT81, IFT88, IFTAP, IGBP1, IGDCC4, IGF1, IGF1R, IGF2, IGF2BP2, IGF2BP2-AS1, IGF2R, IGFALS, IGFBP2, IGFBP3,
IGFBP5, IGFBP6, IGFBP7, IGFL2, IGFLR1, IGHMBP2, IGLL1, IGLON5, IGSF10, IGSF22, IGSF5, IGSF6, IGSF8, IGSF9, IGSF9B, IHH, IHO1, IK, IKBIP, IKBKB, IKBKE, IKBKG, IKZF1, IKZF2, IKZF3,
IKZF4, IKZF5, IL10, IL10RA, IL10RB, IL11RA, IL12A, IL12B, IL12RB1, IL12RB2, IL13, IL13RA1, IL15, IL15RA, IL16, IL17B, IL17RA, IL17RC, IL17RD, IL17RE, IL18, IL18BP, IL18R1, IL18RAP, IL1A,
IL1B, IL1R1, IL1R2, IL1RAP, IL1RAPL1, IL1RAPL2, IL1RN, IL2, IL20RA, IL20RB, IL21R, IL22RA2, IL23A, IL27, IL27RA, IL2RA, IL2RB, IL2RG, IL31, IL32, IL33, IL33R, IL36A, IL36R, IL36RN,
IL37, IL3RA, IL40, IL4I1, IL4R, IL5RA, IL6, IL6R, IL6ST, IL7, IL7R, IL9R, ILDR1, ILDR2, ILF2, ILF3, ILK, ILKAP, ILRUN, IMMP1L, IMMP2L, IMMT, IMP3, IMP4, IMPA1,
IMPA2, IMPACT, IMPDH1, IMPDH2, INA, INAVA, INCA1, INCENP, INE1, INF2, ING1, ING2, ING3, ING4, ING5, INHA, INHBA, INHBB, INIP, INKA1, INKA2, INO80, INO80B, INO80C, INO80D,
INO80E, INPP1, INPP4A, INPP4B, INPP5A, INPP5B, INPP5D, INPP5E, INPP5F, INPP5J, INPP5K, INPPL1, INSIG1, INSIG2, INSM2, INSR, INSRR, INSYN1, INSYN2B, INTS1, INTS10, INTS11, INTS12, INTS13, INTS14,
INTS15, INTS2, INTS3, INTS4, INTS5, INTS6, INTS6L, INTS7, INTS8, INTS9, INTU, INVS, IP6K1, IP6K2, IPCEF1, IPMK, IPO11, IPO13, IPO4, IPO5, IPO7, IPO8, IPO9, IPPK, IQCB1

Gene set: Bone_marrow
